# positive regulation of lamellipodium organization

Organism: Homo sapiens
Source: Harmonizome dataset GO Biological Process Annotations
Set type: biological process
Association: gene-biological process associations from curated gene annotations
Measurement: association by literature curation

Any process that activates or increases the frequency, rate or extent of lamellipodium organization. (Gene Ontology, GO_1902745)

Genes (16):
AQP1 NCKAP1 BRK1 RAC2 CORO1B TWF2 ARHGEF7 ARPC2 WNT1 CLRN1 ACTR3 CARMIL1 RAC1 MTOR WASF2 RREB1

Link: http://amigo.geneontology.org/amigo/term/GO:1902745
